Organism: Homo sapiens
Source: miEAA, miRWalk GO mature

microRNAs (4):
- hsa-let-7e-5p
- hsa-miR-1-3p
- hsa-miR-155-5p
- hsa-miR-335-5p

microRNA set: GO0019556 histidine catabolic process to glutamate and formamide
